Organism: Homo sapiens
Source: miEAA, NPInter precursor

microRNAs (1):
hsa-mir-196a-2

microRNA set: ASCC1
